# Bone-marrow foam cells

Organism: Homo sapiens
Source: Human Phenotype Ontology gene annotations

The presence of foam cells in the bone marrow, generally demonstrated by bone-marrow aspiration or biopsy. Foam cells have a vacuolated appearance due to the presence of complex lipid deposits, giving them a foamy or soap-suds appearance.

Genes with this phenotype in their diseases (5):
- NPC2 (NPC intracellular cholesterol transporter 2): Niemann-Pick disease, type C2 (OMIM:607625)
- NEU1 (neuraminidase 1): sialidosis type 2 (OMIM:256550)
- SMPD1 (sphingomyelin phosphodiesterase 1): Niemann-Pick disease type B (OMIM:607616); Niemann-Pick disease type A (OMIM:257200)
- NPC1 (NPC intracellular cholesterol transporter 1): Niemann-Pick disease, type C1 (OMIM:257220)
- LIPA (lipase A, lysosomal acid type): lysosomal acid lipase deficiency (OMIM:278000); Wolman disease (ORPHA:75233, occasional)

Identifier: HP:0004333
Synonyms: Bone marrow foam cells; Large vacuolated foam cells ('NP cells') on bone marrow biopsy; Large vacuolated foam cells on bone marrow biopsy
Parent terms: is a Foam cells; is a Abnormal macrophage morphology
